Organism: Caenorhabditis elegans
Source: Alliance of Genome Resources disease annotations
Evidence codes: IEA electronic annotation

Associated genes (1):
- trul-1 (E3 ubiquitin-protein ligase trul-1): implicated via orthology, IEA based on TRAIP (Hsa), nopo (Dme)

Disease: Seckel syndrome 9
A Seckel syndrome that has material basis in homozygous mutation in the TRAIP gene on chromosome 3p21.
Identifier: DOID:0070005
Synonyms: SCKL9
Parent terms: is a Seckel syndrome
